Relations of Homo sapiens PPP1R2C in curated interaction databases, through Pathway Commons

PPP1R2C interacts with PPP1CA (IntAct/BioGRID) [PMID 32296183]; PPP1CB (IntAct/BioGRID) [PMID 32296183]; PPP1CC (IntAct/BioGRID) [PMID 32296183].